NT5C1B (Homo sapiens): relations recorded in MSigDB transcription factor motif sets

NT5C1B has its expression controlled by ATF3; FOXF2; FOXO4; JUN; LEF1; MECOM; POU3F2.